Organism: Drosophila melanogaster
Source: FlyBase gene groups

Members (10):
- tRNA:Tyr-GTA-1-4 (transfer RNA:Tyrosine-GTA 1-4)
- tRNA:Tyr-GTA-1-7 (transfer RNA:Tyrosine-GTA 1-7)
- tRNA:Tyr-GTA-2-1 (transfer RNA:Tyrosine-GTA 2-1)
- tRNA:Tyr-GTA-1-5 (transfer RNA:Tyrosine-GTA 1-5)
- tRNA:Tyr-GTA-1-9 (transfer RNA:Tyrosine-GTA 1-9)
- tRNA:Tyr-GTA-1-1 (transfer RNA:Tyrosine-GTA 1-1)
- tRNA:Tyr-GTA-1-6 (transfer RNA:Tyrosine-GTA 1-6)
- tRNA:Tyr-GTA-1-3 (transfer RNA:Tyrosine-GTA 1-3)
- tRNA:Tyr-GTA-1-8 (transfer RNA:Tyrosine-GTA 1-8)
- tRNA:Tyr-GTA-1-2 (transfer RNA:Tyrosine-GTA 1-2)

Gene group: Cytosolic tyrosine-gta transfer rnas (TRNA-C-TYR-GTA)
Identifier: FBgg0000454
Parent terms: subgroup of Cytosolic tyrosine transfer rnas (TRNA-C-TYR)
